Transcription factor: ZNF608 (zinc finger protein 608)
Species: Homo sapiens
Database: ChEA3 tissue library, fibroblast
Content: genes co-expressed with the factor in samples of this tissue

Co-expressed genes (300):
SEPTIN3, KDM5B, ADCY1, KIF1A, ADGRL1, LRBA, ROBO1, FAT3, ATP8A1, LAPTM4B, NELL2, GOLGA2P7, FNBP1L, UBR5, PCDHAC1, SCAMP5, BMF, KIF5C, ZNF609, NAP1L2, MEX3A, ADAM22, GRK3, FAM131B, OGDHL,
FOXN3, XPR1, RMND5A, BRSK1, CHD8, TET1, DCLK1, TLE1, ANK2, CACHD1, PREX2, CYFIP2, CNTN1, SNN, FAM184A, TCF20, BCL9, CRACD, ATF7IP, PHF3, CA11, ZNF423, HSD17B4, IL17RD, PODXL2,
KDM1A, ARID3B, KIF1B, SLAIN1, ITM2A, ZNF532, STOX2, ALMS1, ZNF462, LMTK3, DOCK3, SF3B1, NSD1, TTBK1, SPTBN2, LRRC8B, PPM1L, SESN3, TCEAL2, CDS1, ZMYM2, CSRNP3, SYT1, CNTNAP2, RYR2,
FAM171A2, MATR3, MCC, RCOR2, CLCN4, MAP7, AFDN, MTCL3, GABRB3, ADGRB3, SORL1, ADGRL2, BLTP1, LRIG1, CHD4, JPH3, BRINP1, FAM169A, COL25A1, ARVCF, HOMER1, GTPBP1, CRY2, TMEM132B, CELSR3,
ZNF711, CCND2, DDX17, PLCH1, ATRNL1, SNRPN, SLC23A2, BCL2L11, STRBP, DUSP26, EIF4B, CAMSAP3, DICER1, XKR7, TEX15, ENHO, ARFGEF1, NRXN1, WNK3, RRAGD, GPRIN3, RIMBP2, EPB41, MGA, NCAM2,
THSD7A, DIPK1B, NCOA1, ITPR1, GTF3C1, PPP2R2B, PEG10, NBEA, LRP1B, PTPRD, CELF1, ARHGAP42, JMJD1C, SBF2, ADGRB2, CHD7, KALRN, DTX3, BCR, NDRG4, BIRC6, MBTD1, SNAP91, KDM6A, PPP1R16B,
AKAP8L, SALL4, CACNA1B, LRRC4B, FRZB, SPTBN1, SLC22A17, ESRP1, SALL2, TRIM24, NIPSNAP1, JARID2, IGFBP2, MARCKSL1, CHST11, TNIK, WSCD1, BRSK2, ASTN1, FBXO21, VANGL2, FXYD6, GALNT17, CTNNB1, POU2F1,
PNMA8A, TTC9, FREM2, MTOR, MMP15, SLC25A29, CLASP2, LIN28B, FZD3, RASL11B, EFNA3, ARFGEF3, TRIM9, DLX1, CPE, AIF1L, SNAP25, KIDINS220, VRTN, MED12L, ANKRD17, PCSK1N, F11R, PPARGC1A, LMTK2,
CYP26A1, TRIL, INPP5F, CGNL1, CDS2, MAL2, EVL, CECR2, PUM1, REPS1, CRIPTO, GTF2I, PPM1E, LIN28A, HLF, KDM2B, CRMP1, CACNA2D2, PHF21B, EGF, BTAF1, NRXN2, MAP3K9, DUSP8, IGF2BP1,
TUBB2B, USP9X, CACNA1I, CCNL2P1, ZDBF2, NKAIN1, KRTAP5-2, KIF21B, GRIP1, SCAF8, SLC38A1, DLG2, GRM5, CPNE4, CUX2, CXADR, OLFM3, SMARCA5, PTPRS, TRIM71, HERC1, DLG3, PROM1, R3HDM2P1, NALF2,
SEMA6A, ADGRL3, CCDC88C, ABLIM1, EPCAM, COL4A6, PDZD4, OTX2, ADGRV1, SYT6, MAPK8IP1, MERTK, HIC2, CLASP1, TEAD2, PHC1, HR, PSD, RIMS4, DENND11, L1TD1, ASCL5, USP44, RP3-403A15.5, KIF21A,
P2RY1, RLF, PNMA3, NR6A1, PLEKHA5, N4BP3, EHMT2, DENND1C, CEP85L, SLC4A10, AEN, DUSP16, HOOK1, GRID2, PROKR1, TOP2B, FOXK1, TMEM151B, GRIA2, IGF1, PRKX, ADD2, ABCD2, SPG11, MYT1L
